# Torin2

Organism: Homo sapiens
Source: Harmonizome dataset LINCS KinomeScan Kinase Inhibitor Targets
Set type: small molecule
Association: kinase-small molecule associations by percent inhibition of kinase by small molecule
Measurement: chemical bioactivity

Genes (7):
- PIK3CA (phosphatidylinositol-4,5-bisphosphate 3-kinase catalytic subunit alpha)
- MKNK2 (MAPK interacting serine/threonine kinase 2)
- PI4KB (phosphatidylinositol 4-kinase beta)
- CSF1R (colony stimulating factor 1 receptor)
- CSNK1E (casein kinase 1 epsilon)
- PIK3C2G (phosphatidylinositol-4-phosphate 3-kinase catalytic subunit type 2 gamma)
- PIK3CB (phosphatidylinositol-4,5-bisphosphate 3-kinase catalytic subunit beta)
